Relations of Homo sapiens S1PR5 in curated interaction databases, through Pathway Commons

S1PR5 interacts with CCR2 (IntAct/BioGRID) [PMID 28298427]; DDX39A (BioGRID) [PMID 32393512]; GJA8 (IntAct/BioGRID) [PMID 32296183]; GNA12 (HPRD) [PMID 11069896]; GNAI1 (HPRD) [PMID 11069896]; GNAO1 (HPRD) [PMID 11069896]; GPR21 (IntAct/BioGRID) [PMID 28514442, 33961781]; INSIG2 (BioGRID) [PMID 32322062]; KLRC2 (BioGRID) [PMID 33961781]; LYPD6 (BioGRID) [PMID 26186194]; RIGI (BioGRID) [PMID 32513696]; SCN4A (BioGRID) [PMID 33961781]; SLC39A4 (IntAct/BioGRID) [PMID 26186194, 28514442, 33961781]; SMO (IntAct/BioGRID) [PMID 28298427]; SSMEM1 (IntAct/BioGRID) [PMID 32296183]; TP63 (IntAct/BioGRID) [PMID 20085233]; TTYH1 (BioGRID) [PMID 33961781]; UPK1A (IntAct/BioGRID) [PMID 28514442]; VNN2 (IntAct/BioGRID) [PMID 28514442, 33961781].
S1PR5 is in a complex with KDR (CORUM) [PMID 20501673]; MAPK1 (CORUM) [PMID 20501673]; MAPK3 (CORUM) [PMID 20501673]; PRKCA (CORUM) [PMID 20501673].